Organism: Homo sapiens
Source: Harmonizome dataset Reactome Pathways 2024
Set type: pathway
Association: protein-pathway associations from curated pathways
Measurement: association by literature curation

Genes (58):
- MAML2 (mastermind like transcriptional coactivator 2)
- HDAC3 (histone deacetylase 3)
- MAML3 (mastermind like transcriptional coactivator 3)
- HDAC11 (histone deacetylase 11)
- SNW1 (SNW domain containing 1)
- HES5 (hes family bHLH transcription factor 5)
- MAMLD1 (mastermind like domain containing 1)
- HDAC2 (histone deacetylase 2)
- RPS27A (ribosomal protein S27a)
- RBX1 (ring-box 1)
- APH1B (aph-1B gamma-secretase subunit)
- FBXW7 (F-box and WD repeat domain containing 7)
- HEY2 (hes related family bHLH transcription factor with YRPW motif 2)
- UBB (ubiquitin B)
- CDK8 (cyclin dependent kinase 8)
- JAG2 (jagged canonical Notch ligand 2)
- PSEN2 (presenilin 2)
- HDAC4 (histone deacetylase 4)
- HDAC1 (histone deacetylase 1)
- DLL1 (delta like canonical Notch ligand 1)
- ADAM17 (ADAM metallopeptidase domain 17)
- KAT2B (lysine acetyltransferase 2B)
- EP300 (EP300 lysine acetyltransferase)
- NOTCH1 (notch receptor 1)
- NEURL1B (neuralized E3 ubiquitin protein ligase 1B)
- MAML1 (mastermind like transcriptional coactivator 1)
- MIB2 (MIB E3 ubiquitin protein ligase 2)
- MYC (MYC proto-oncogene, bHLH transcription factor)
- KAT2A (lysine acetyltransferase 2A)
- HDAC7 (histone deacetylase 7)
- HDAC5 (histone deacetylase 5)
- PSENEN (presenilin enhancer, gamma-secretase subunit)
- NCOR2 (nuclear receptor corepressor 2)
- JAG1 (jagged canonical Notch ligand 1)
- CCNC (cyclin C)
- HDAC6 (histone deacetylase 6)
- PSEN1 (presenilin 1)
- CUL1 (cullin 1)
- ADAM10 (ADAM metallopeptidase domain 10)
- NCOR1 (nuclear receptor corepressor 1)
- SKP1 (S-phase kinase associated protein 1)
- HDAC8 (histone deacetylase 8)
- HEYL (hes related family bHLH transcription factor with YRPW motif like)
- APH1A (aph-1A gamma-secretase subunit)
- MIB1 (MIB E3 ubiquitin protein ligase 1)
- NEURL1 (neuralized E3 ubiquitin protein ligase 1)
- TBL1X (transducin beta like 1 X-linked)
- HDAC10 (histone deacetylase 10)
- NCSTN (nicastrin)
- RBPJ (recombination signal binding protein for immunoglobulin kappa J region)
- TBL1XR1 (TBL1X/Y related 1)
- HES1 (hes family bHLH transcription factor 1)
- HDAC9 (histone deacetylase 9)
- UBC (ubiquitin C)
- CREBBP (CREB binding lysine acetyltransferase)
- HEY1 (hes related family bHLH transcription factor with YRPW motif 1)
- DLL4 (delta like canonical Notch ligand 4)
- UBA52 (ubiquitin A-52 residue ribosomal protein fusion product 1)

Gene set: Signaling by NOTCH1 HD+PEST Domain Mutants in Cancer
Link: https://reactome.org/PathwayBrowser/#/R-HSA-2894858
